# cellular hypotonic response

Organism: Canis lupus familiaris
Source: Gene Ontology annotations
Aspect: biological process
Evidence codes: IEA electronic annotation

Any process that results in a change in state or activity of a cell (in terms of movement, secretion, enzyme production, gene expression, etc.) as a result of detection of, or exposure to, a hypotonic environment, i.e. an environment with a lower concentration of solutes than the organism or cell.

Genes annotated directly (3):
- SLC4A11 (solute carrier family 4 member 11): involved in, IEA
- TRPV4 (transient receptor potential cation channel subfamily V member 4): involved in, IEA
- MYLK (myosin light chain kinase): involved in, IEA

Identifier: GO:0071476
Synonyms: cellular hypo-osmotic response
Parent terms: is a hypotonic response; is a cellular response to osmotic stress
Child terms with annotated genes: cellular hypotonic salinity response (1)
